GO term: MCM8-MCM9 complex
Species: Xenopus tropicalis
Database: Gene Ontology annotations
Description: A hexameric protein complex composed of MCM8 and MCM9 and involved in homologous recombination repair following DNA interstrand cross-links.
Identifier: GO:0097362
Parent terms: is a MCM complex
Aspect: cellular component
Evidence codes: IEA electronic annotation; ISS sequence or structural similarity

Genes annotated directly (2):
- mcm8 (minichromosome maintenance 8 homologous recombination repair factor): part of, ISS; IEA
- mcm9 (minichromosome maintenance 9 homologous recombination repair factor): part of, IEA
